Organism: Saccharomyces cerevisiae S288C
Source: Saccharomyces Genome Database phenotype annotations (part 1 of 2)

Genes whose perturbation gives this phenotype (300):
- YDR401W: null, homozygous diploid, systematic mutation set, DEP sensitive mutants are defined as those with a logarithm of fitness coefficient (logFC) < − 0.5 b PMID:35715465
- MNN11: null, homozygous diploid, systematic mutation set, DEP sensitive mutants are defined as those with a logarithm of fitness coefficient (logFC) < − 0.5 b PMID:35715465
- RAD16: null, homozygous diploid, systematic mutation set, DEP sensitive mutants are defined as those with a logarithm of fitness coefficient (logFC) < − 0.5 b PMID:35715465
- VOA1: null, homozygous diploid, systematic mutation set, DEP sensitive mutants are defined as those with a logarithm of fitness coefficient (logFC) < − 0.5 b PMID:35715465
- SSB1: null, homozygous diploid, systematic mutation set, DEP sensitive mutants are defined as those with a logarithm of fitness coefficient (logFC) < − 0.5 b PMID:35715465
- GIM4: null, homozygous diploid, systematic mutation set, DEP sensitive mutants are defined as those with a logarithm of fitness coefficient (logFC) < − 0.5 b PMID:35715465
- CCC1: null, homozygous diploid, systematic mutation set, DEP sensitive mutants are defined as those with a logarithm of fitness coefficient (logFC) < − 0.5 b PMID:35715465
- RSN1: null, homozygous diploid, systematic mutation set, DEP sensitive mutants are defined as those with a logarithm of fitness coefficient (logFC) < − 0.5 b PMID:35715465
- MRP51: null, homozygous diploid, systematic mutation set, DEP sensitive mutants are defined as those with a logarithm of fitness coefficient (logFC) < − 0.5 b PMID:35715465
- ELG1: null, homozygous diploid, systematic mutation set, DEP sensitive mutants are defined as those with a logarithm of fitness coefficient (logFC) < − 0.5 b PMID:35715465
- TOP3: null, homozygous diploid, systematic mutation set, DEP sensitive mutants are defined as those with a logarithm of fitness coefficient (logFC) < − 0.5 b PMID:35715465
- SPO13 (Spo13p): null, homozygous diploid, systematic mutation set, DEP sensitive mutants are defined as those with a logarithm of fitness coefficient (logFC) < − 0.5 b PMID:35715465
- CHS1: null, homozygous diploid, systematic mutation set, DEP sensitive mutants are defined as those with a logarithm of fitness coefficient (logFC) < − 0.5 b PMID:35715465
- ADE6: null, homozygous diploid, systematic mutation set, DEP sensitive mutants are defined as those with a logarithm of fitness coefficient (logFC) < − 0.5 b PMID:35715465
- GFD2: null, homozygous diploid, systematic mutation set, DEP sensitive mutants are defined as those with a logarithm of fitness coefficient (logFC) < − 0.5 b PMID:35715465
- RAD51: null, homozygous diploid, null mutant is sensitive to DEP PMID:35715465
- VCX1: null, homozygous diploid, systematic mutation set, DEP sensitive mutants are defined as those with a logarithm of fitness coefficient (logFC) < − 0.5 b PMID:35715465
- BEM2: null, homozygous diploid, systematic mutation set, DEP sensitive mutants are defined as those with a logarithm of fitness coefficient (logFC) < − 0.5 b PMID:35715465
- RPS25B: null, homozygous diploid, systematic mutation set, DEP sensitive mutants are defined as those with a logarithm of fitness coefficient (logFC) < − 0.5 b PMID:35715465
- TUS1: null, homozygous diploid, systematic mutation set, DEP sensitive mutants are defined as those with a logarithm of fitness coefficient (logFC) < − 0.5 b PMID:35715465
- HBT1: null, homozygous diploid, systematic mutation set, DEP sensitive mutants are defined as those with a logarithm of fitness coefficient (logFC) < − 0.5 b PMID:35715465
- YML047W-A: null, homozygous diploid, systematic mutation set, DEP sensitive mutants are defined as those with a logarithm of fitness coefficient (logFC) < − 0.5 b PMID:35715465
- ATG22: null, homozygous diploid, systematic mutation set, DEP sensitive mutants are defined as those with a logarithm of fitness coefficient (logFC) < − 0.5 b PMID:35715465
- KEX2 (kexin KEX2): null, homozygous diploid, systematic mutation set, DEP sensitive mutants are defined as those with a logarithm of fitness coefficient (logFC) < − 0.5 b PMID:35715465
- LIA1: null, homozygous diploid, systematic mutation set, DEP sensitive mutants are defined as those with a logarithm of fitness coefficient (logFC) < − 0.5 b PMID:35715465
- TAT1: null, homozygous diploid, systematic mutation set, DEP sensitive mutants are defined as those with a logarithm of fitness coefficient (logFC) < − 0.5 b PMID:35715465
- GCN2: null, homozygous diploid, systematic mutation set, DEP sensitive mutants are defined as those with a logarithm of fitness coefficient (logFC) < − 0.5 b PMID:35715465
- GLK1: null, homozygous diploid, systematic mutation set, DEP sensitive mutants are defined as those with a logarithm of fitness coefficient (logFC) < − 0.5 b PMID:35715465
- KTR5: null, homozygous diploid, systematic mutation set, DEP sensitive mutants are defined as those with a logarithm of fitness coefficient (logFC) < − 0.5 b PMID:35715465
- SCS3: null, homozygous diploid, systematic mutation set, DEP sensitive mutants are defined as those with a logarithm of fitness coefficient (logFC) < − 0.5 b PMID:35715465
- TRP2: null, homozygous diploid, DEP sensitive mutant validated from large-scale chemogenomic profiling PMID:35715465; null, homozygous diploid, systematic mutation set, DEP sensitive mutants are defined as those with a logarithm of fitness coefficient (logFC) < − 0.5 b PMID:35715465
- PIN2: null, homozygous diploid, systematic mutation set, DEP sensitive mutants are defined as those with a logarithm of fitness coefficient (logFC) < − 0.5 b PMID:35715465
- ARL1: null, homozygous diploid, systematic mutation set, DEP sensitive mutants are defined as those with a logarithm of fitness coefficient (logFC) < − 0.5 b PMID:35715465
- LTE1: null, homozygous diploid, systematic mutation set, DEP sensitive mutants are defined as those with a logarithm of fitness coefficient (logFC) < − 0.5 b PMID:35715465
- DEF1: null, homozygous diploid, systematic mutation set, DEP sensitive mutants are defined as those with a logarithm of fitness coefficient (logFC) < − 0.5 b PMID:35715465
- MMS22: null, homozygous diploid, DEP sensitive mutant validated from large-scale chemogenomic profiling PMID:35715465; null, homozygous diploid, systematic mutation set, DEP sensitive mutants are defined as those with a logarithm of fitness coefficient (logFC) < − 0.5 b PMID:35715465
- GUA1: null, homozygous diploid, systematic mutation set, DEP sensitive mutants are defined as those with a logarithm of fitness coefficient (logFC) < − 0.5 b PMID:35715465
- HHT2: null, homozygous diploid, systematic mutation set, DEP sensitive mutants are defined as those with a logarithm of fitness coefficient (logFC) < − 0.5 b PMID:35715465
- YNL276C: null, homozygous diploid, systematic mutation set, DEP sensitive mutants are defined as those with a logarithm of fitness coefficient (logFC) < − 0.5 b PMID:35715465
- AMN1: null, homozygous diploid, systematic mutation set, DEP sensitive mutants are defined as those with a logarithm of fitness coefficient (logFC) < − 0.5 b PMID:35715465
- PEX12: null, homozygous diploid, systematic mutation set, DEP sensitive mutants are defined as those with a logarithm of fitness coefficient (logFC) < − 0.5 b PMID:35715465
- ADE57: null, homozygous diploid, systematic mutation set, DEP sensitive mutants are defined as those with a logarithm of fitness coefficient (logFC) < − 0.5 b PMID:35715465
- RPB4: null, homozygous diploid, systematic mutation set, DEP sensitive mutants are defined as those with a logarithm of fitness coefficient (logFC) < − 0.5 b PMID:35715465
- PRS3: null, homozygous diploid, systematic mutation set, DEP sensitive mutants are defined as those with a logarithm of fitness coefficient (logFC) < − 0.5 b PMID:35715465
- YGL138C: null, homozygous diploid, systematic mutation set, DEP sensitive mutants are defined as those with a logarithm of fitness coefficient (logFC) < − 0.5 b PMID:35715465
- ART5: null, homozygous diploid, systematic mutation set, DEP sensitive mutants are defined as those with a logarithm of fitness coefficient (logFC) < − 0.5 b PMID:35715465
- RCN1: null, homozygous diploid, systematic mutation set, DEP sensitive mutants are defined as those with a logarithm of fitness coefficient (logFC) < − 0.5 b PMID:35715465
- MRX11: null, homozygous diploid, systematic mutation set, DEP sensitive mutants are defined as those with a logarithm of fitness coefficient (logFC) < − 0.5 b PMID:35715465
- VMA4: null, homozygous diploid, systematic mutation set, DEP sensitive mutants are defined as those with a logarithm of fitness coefficient (logFC) < − 0.5 b PMID:35715465
- HEH2: null, homozygous diploid, systematic mutation set, DEP sensitive mutants are defined as those with a logarithm of fitness coefficient (logFC) < − 0.5 b PMID:35715465
- BOP3: null, homozygous diploid, systematic mutation set, DEP sensitive mutants are defined as those with a logarithm of fitness coefficient (logFC) < − 0.5 b PMID:35715465
- YPR197C: null, homozygous diploid, systematic mutation set, DEP sensitive mutants are defined as those with a logarithm of fitness coefficient (logFC) < − 0.5 b PMID:35715465
- YOR331C: null, homozygous diploid, DEP sensitive mutant validated from large-scale chemogenomic profiling PMID:35715465; null, homozygous diploid, systematic mutation set, DEP sensitive mutants are defined as those with a logarithm of fitness coefficient (logFC) < − 0.5 b PMID:35715465
- NSI1: null, homozygous diploid, systematic mutation set, DEP sensitive mutants are defined as those with a logarithm of fitness coefficient (logFC) < − 0.5 b PMID:35715465
- AAG1 (TORC1-signaling effector AAG1): null, homozygous diploid, systematic mutation set, DEP sensitive mutants are defined as those with a logarithm of fitness coefficient (logFC) < − 0.5 b PMID:35715465
- YFR057W: null, homozygous diploid, systematic mutation set, DEP sensitive mutants are defined as those with a logarithm of fitness coefficient (logFC) < − 0.5 b PMID:35715465
- YKE2: null, homozygous diploid, systematic mutation set, DEP sensitive mutants are defined as those with a logarithm of fitness coefficient (logFC) < − 0.5 b PMID:35715465
- YOR376W: null, homozygous diploid, systematic mutation set, DEP sensitive mutants are defined as those with a logarithm of fitness coefficient (logFC) < − 0.5 b PMID:35715465
- SCS7: null, homozygous diploid, systematic mutation set, DEP sensitive mutants are defined as those with a logarithm of fitness coefficient (logFC) < − 0.5 b PMID:35715465
- DBP1: null, homozygous diploid, systematic mutation set, DEP sensitive mutants are defined as those with a logarithm of fitness coefficient (logFC) < − 0.5 b PMID:35715465
- IRC10: null, homozygous diploid, systematic mutation set, DEP sensitive mutants are defined as those with a logarithm of fitness coefficient (logFC) < − 0.5 b PMID:35715465
- XRS2: null, homozygous diploid, systematic mutation set, DEP sensitive mutants are defined as those with a logarithm of fitness coefficient (logFC) < − 0.5 b PMID:35715465
- YML122C: null, homozygous diploid, systematic mutation set, DEP sensitive mutants are defined as those with a logarithm of fitness coefficient (logFC) < − 0.5 b PMID:35715465
- YIM2 (Dubious open reading frame; unlikely to encode a functional protein, based on available experimental and comparative sequence data; not conserved in closely related Saccharomyces species; 5% of ORF overlaps the verified gene IMP1): null, homozygous diploid, systematic mutation set, DEP sensitive mutants are defined as those with a logarithm of fitness coefficient (logFC) < − 0.5 b PMID:35715465
- LAS21: null, homozygous diploid, systematic mutation set, DEP sensitive mutants are defined as those with a logarithm of fitness coefficient (logFC) < − 0.5 b PMID:35715465
- MRPS9: null, homozygous diploid, systematic mutation set, DEP sensitive mutants are defined as those with a logarithm of fitness coefficient (logFC) < − 0.5 b PMID:35715465
- YKR032W: null, homozygous diploid, systematic mutation set, DEP sensitive mutants are defined as those with a logarithm of fitness coefficient (logFC) < − 0.5 b PMID:35715465
- CHK1: null, homozygous diploid, systematic mutation set, DEP sensitive mutants are defined as those with a logarithm of fitness coefficient (logFC) < − 0.5 b PMID:35715465
- RAD34: null, homozygous diploid, systematic mutation set, DEP sensitive mutants are defined as those with a logarithm of fitness coefficient (logFC) < − 0.5 b PMID:35715465
- MMS1: null, homozygous diploid, systematic mutation set, DEP sensitive mutants are defined as those with a logarithm of fitness coefficient (logFC) < − 0.5 b PMID:35715465
- SRX1 (sulfiredoxin): null, homozygous diploid, systematic mutation set, DEP sensitive mutants are defined as those with a logarithm of fitness coefficient (logFC) < − 0.5 b PMID:35715465
- OCH1: null, homozygous diploid, systematic mutation set, DEP sensitive mutants are defined as those with a logarithm of fitness coefficient (logFC) < − 0.5 b PMID:35715465
- HES1 (oxysterol-binding protein related protein HES1): null, homozygous diploid, systematic mutation set, DEP sensitive mutants are defined as those with a logarithm of fitness coefficient (logFC) < − 0.5 b PMID:35715465
- YLR257W: null, homozygous diploid, systematic mutation set, DEP sensitive mutants are defined as those with a logarithm of fitness coefficient (logFC) < − 0.5 b PMID:35715465
- MRPL23: null, homozygous diploid, systematic mutation set, DEP sensitive mutants are defined as those with a logarithm of fitness coefficient (logFC) < − 0.5 b PMID:35715465
- ALD6: null, homozygous diploid, systematic mutation set, DEP sensitive mutants are defined as those with a logarithm of fitness coefficient (logFC) < − 0.5 b PMID:35715465
- GPC1: null, homozygous diploid, systematic mutation set, DEP sensitive mutants are defined as those with a logarithm of fitness coefficient (logFC) < − 0.5 b PMID:35715465
- YAF9: null, homozygous diploid, systematic mutation set, DEP sensitive mutants are defined as those with a logarithm of fitness coefficient (logFC) < − 0.5 b PMID:35715465
- AIM3: null, homozygous diploid, systematic mutation set, DEP sensitive mutants are defined as those with a logarithm of fitness coefficient (logFC) < − 0.5 b PMID:35715465
- SPT23: null, homozygous diploid, systematic mutation set, DEP sensitive mutants are defined as those with a logarithm of fitness coefficient (logFC) < − 0.5 b PMID:35715465
- PRR2: null, homozygous diploid, systematic mutation set, DEP sensitive mutants are defined as those with a logarithm of fitness coefficient (logFC) < − 0.5 b PMID:35715465
- GLY1: null, homozygous diploid, systematic mutation set, DEP sensitive mutants are defined as those with a logarithm of fitness coefficient (logFC) < − 0.5 b PMID:35715465
- ARO3 (3-deoxy-7-phosphoheptulonate synthase ARO3): null, homozygous diploid, systematic mutation set, DEP sensitive mutants are defined as those with a logarithm of fitness coefficient (logFC) < − 0.5 b PMID:35715465
- SKG3: null, homozygous diploid, systematic mutation set, DEP sensitive mutants are defined as those with a logarithm of fitness coefficient (logFC) < − 0.5 b PMID:35715465
- CSN9: null, homozygous diploid, systematic mutation set, DEP sensitive mutants are defined as those with a logarithm of fitness coefficient (logFC) < − 0.5 b PMID:35715465
- SLI15: null, homozygous diploid, systematic mutation set, DEP sensitive mutants are defined as those with a logarithm of fitness coefficient (logFC) < − 0.5 b PMID:35715465
- SPT3: null, homozygous diploid, systematic mutation set, DEP sensitive mutants are defined as those with a logarithm of fitness coefficient (logFC) < − 0.5 b PMID:35715465
- AHC2: null, homozygous diploid, systematic mutation set, DEP sensitive mutants are defined as those with a logarithm of fitness coefficient (logFC) < − 0.5 b PMID:35715465
- PER1: null, homozygous diploid, systematic mutation set, DEP sensitive mutants are defined as those with a logarithm of fitness coefficient (logFC) < − 0.5 b PMID:35715465
- SUL2: null, homozygous diploid, systematic mutation set, DEP sensitive mutants are defined as those with a logarithm of fitness coefficient (logFC) < − 0.5 b PMID:35715465
- HRK1: null, homozygous diploid, systematic mutation set, DEP sensitive mutants are defined as those with a logarithm of fitness coefficient (logFC) < − 0.5 b PMID:35715465
- AGP2: null, homozygous diploid, systematic mutation set, DEP sensitive mutants are defined as those with a logarithm of fitness coefficient (logFC) < − 0.5 b PMID:35715465
- PKH1: null, homozygous diploid, systematic mutation set, DEP sensitive mutants are defined as those with a logarithm of fitness coefficient (logFC) < − 0.5 b PMID:35715465
- MTG2: null, homozygous diploid, systematic mutation set, DEP sensitive mutants are defined as those with a logarithm of fitness coefficient (logFC) < − 0.5 b PMID:35715465
- OSH2: null, homozygous diploid, systematic mutation set, DEP sensitive mutants are defined as those with a logarithm of fitness coefficient (logFC) < − 0.5 b PMID:35715465
- YPL102C: null, homozygous diploid, systematic mutation set, DEP sensitive mutants are defined as those with a logarithm of fitness coefficient (logFC) < − 0.5 b PMID:35715465
- AGP1: null, homozygous diploid, systematic mutation set, DEP sensitive mutants are defined as those with a logarithm of fitness coefficient (logFC) < − 0.5 b PMID:35715465
- EAP1: null, homozygous diploid, systematic mutation set, DEP sensitive mutants are defined as those with a logarithm of fitness coefficient (logFC) < − 0.5 b PMID:35715465
- RAD7: null, homozygous diploid, systematic mutation set, DEP sensitive mutants are defined as those with a logarithm of fitness coefficient (logFC) < − 0.5 b PMID:35715465
- RAD50: null, homozygous diploid, systematic mutation set, DEP sensitive mutants are defined as those with a logarithm of fitness coefficient (logFC) < − 0.5 b PMID:35715465
- YDR102C (uncharacterized protein): null, homozygous diploid, systematic mutation set, DEP sensitive mutants are defined as those with a logarithm of fitness coefficient (logFC) < − 0.5 b PMID:35715465
- RAS1: null, homozygous diploid, systematic mutation set, DEP sensitive mutants are defined as those with a logarithm of fitness coefficient (logFC) < − 0.5 b PMID:35715465
- CCW12: null, homozygous diploid, systematic mutation set, DEP sensitive mutants are defined as those with a logarithm of fitness coefficient (logFC) < − 0.5 b PMID:35715465
- ORA1: null, homozygous diploid, systematic mutation set, DEP sensitive mutants are defined as those with a logarithm of fitness coefficient (logFC) < − 0.5 b PMID:35715465
- CTK1: null, homozygous diploid, systematic mutation set, DEP sensitive mutants are defined as those with a logarithm of fitness coefficient (logFC) < − 0.5 b PMID:35715465
- PET100: null, homozygous diploid, systematic mutation set, DEP sensitive mutants are defined as those with a logarithm of fitness coefficient (logFC) < − 0.5 b PMID:35715465
- FPK1: null, homozygous diploid, systematic mutation set, DEP sensitive mutants are defined as those with a logarithm of fitness coefficient (logFC) < − 0.5 b PMID:35715465
- TUP1: null, homozygous diploid, systematic mutation set, DEP sensitive mutants are defined as those with a logarithm of fitness coefficient (logFC) < − 0.5 b PMID:35715465
- URM1: null, homozygous diploid, systematic mutation set, DEP sensitive mutants are defined as those with a logarithm of fitness coefficient (logFC) < − 0.5 b PMID:35715465
- MRPL51: null, homozygous diploid, systematic mutation set, DEP sensitive mutants are defined as those with a logarithm of fitness coefficient (logFC) < − 0.5 b PMID:35715465
- MRX19: null, homozygous diploid, systematic mutation set, DEP sensitive mutants are defined as those with a logarithm of fitness coefficient (logFC) < − 0.5 b PMID:35715465
- RPL8A: null, homozygous diploid, systematic mutation set, DEP sensitive mutants are defined as those with a logarithm of fitness coefficient (logFC) < − 0.5 b PMID:35715465
- RPL14A: null, homozygous diploid, systematic mutation set, DEP sensitive mutants are defined as those with a logarithm of fitness coefficient (logFC) < − 0.5 b PMID:35715465
- RPS7A: null, homozygous diploid, systematic mutation set, DEP sensitive mutants are defined as those with a logarithm of fitness coefficient (logFC) < − 0.5 b PMID:35715465
- SAW1 (DNA-binding protein SAW1): null, homozygous diploid, systematic mutation set, DEP sensitive mutants are defined as those with a logarithm of fitness coefficient (logFC) < − 0.5 b PMID:35715465
- CDC73: null, homozygous diploid, systematic mutation set, DEP sensitive mutants are defined as those with a logarithm of fitness coefficient (logFC) < − 0.5 b PMID:35715465
- TPK3: null, homozygous diploid, systematic mutation set, DEP sensitive mutants are defined as those with a logarithm of fitness coefficient (logFC) < − 0.5 b PMID:35715465
- GAD1: null, homozygous diploid, systematic mutation set, DEP sensitive mutants are defined as those with a logarithm of fitness coefficient (logFC) < − 0.5 b PMID:35715465
- TAF14: null, homozygous diploid, systematic mutation set, DEP sensitive mutants are defined as those with a logarithm of fitness coefficient (logFC) < − 0.5 b PMID:35715465
- POS5: null, homozygous diploid, systematic mutation set, DEP sensitive mutants are defined as those with a logarithm of fitness coefficient (logFC) < − 0.5 b PMID:35715465
- YPR148C: null, homozygous diploid, systematic mutation set, DEP sensitive mutants are defined as those with a logarithm of fitness coefficient (logFC) < − 0.5 b PMID:35715465
- VPS69: null, homozygous diploid, systematic mutation set, DEP sensitive mutants are defined as those with a logarithm of fitness coefficient (logFC) < − 0.5 b PMID:35715465
- YKL177W: null, homozygous diploid, systematic mutation set, DEP sensitive mutants are defined as those with a logarithm of fitness coefficient (logFC) < − 0.5 b PMID:35715465
- TRP4: null, homozygous diploid, systematic mutation set, DEP sensitive mutants are defined as those with a logarithm of fitness coefficient (logFC) < − 0.5 b PMID:35715465
- ISM1: null, homozygous diploid, systematic mutation set, DEP sensitive mutants are defined as those with a logarithm of fitness coefficient (logFC) < − 0.5 b PMID:35715465
- RIB4: null, homozygous diploid, systematic mutation set, DEP sensitive mutants are defined as those with a logarithm of fitness coefficient (logFC) < − 0.5 b PMID:35715465
- RPH1 (Rph1p): null, homozygous diploid, systematic mutation set, DEP sensitive mutants are defined as those with a logarithm of fitness coefficient (logFC) < − 0.5 b PMID:35715465
- PXP3: null, homozygous diploid, systematic mutation set, DEP sensitive mutants are defined as those with a logarithm of fitness coefficient (logFC) < − 0.5 b PMID:35715465
- AXL1: null, homozygous diploid, systematic mutation set, DEP sensitive mutants are defined as those with a logarithm of fitness coefficient (logFC) < − 0.5 b PMID:35715465
- KGD4: null, homozygous diploid, systematic mutation set, DEP sensitive mutants are defined as those with a logarithm of fitness coefficient (logFC) < − 0.5 b PMID:35715465
- PSG1: null, homozygous diploid, systematic mutation set, DEP sensitive mutants are defined as those with a logarithm of fitness coefficient (logFC) < − 0.5 b PMID:35715465
- OPI9: null, homozygous diploid, systematic mutation set, DEP sensitive mutants are defined as those with a logarithm of fitness coefficient (logFC) < − 0.5 b PMID:35715465
- SAC1: null, homozygous diploid, systematic mutation set, DEP sensitive mutants are defined as those with a logarithm of fitness coefficient (logFC) < − 0.5 b PMID:35715465
- UBC13: null, homozygous diploid, systematic mutation set, DEP sensitive mutants are defined as those with a logarithm of fitness coefficient (logFC) < − 0.5 b PMID:35715465
- GRR1: null, homozygous diploid, systematic mutation set, DEP sensitive mutants are defined as those with a logarithm of fitness coefficient (logFC) < − 0.5 b PMID:35715465
- RPS10A: null, homozygous diploid, systematic mutation set, DEP sensitive mutants are defined as those with a logarithm of fitness coefficient (logFC) < − 0.5 b PMID:35715465
- MRPL24: null, homozygous diploid, systematic mutation set, DEP sensitive mutants are defined as those with a logarithm of fitness coefficient (logFC) < − 0.5 b PMID:35715465
- AFI1: null, homozygous diploid, systematic mutation set, DEP sensitive mutants are defined as those with a logarithm of fitness coefficient (logFC) < − 0.5 b PMID:35715465
- VPS60: null, homozygous diploid, systematic mutation set, DEP sensitive mutants are defined as those with a logarithm of fitness coefficient (logFC) < − 0.5 b PMID:35715465
- AIR2: null, homozygous diploid, systematic mutation set, DEP sensitive mutants are defined as those with a logarithm of fitness coefficient (logFC) < − 0.5 b PMID:35715465
- CYC8: null, homozygous diploid, systematic mutation set, DEP sensitive mutants are defined as those with a logarithm of fitness coefficient (logFC) < − 0.5 b PMID:35715465
- ELM1: null, homozygous diploid, systematic mutation set, DEP sensitive mutants are defined as those with a logarithm of fitness coefficient (logFC) < − 0.5 b PMID:35715465
- DAL81: null, homozygous diploid, DEP sensitive mutant validated from large-scale chemogenomic profiling PMID:35715465; null, homozygous diploid, systematic mutation set, DEP sensitive mutants are defined as those with a logarithm of fitness coefficient (logFC) < − 0.5 b PMID:35715465
- YBL065W: null, homozygous diploid, systematic mutation set, DEP sensitive mutants are defined as those with a logarithm of fitness coefficient (logFC) < − 0.5 b PMID:35715465
- LSB5: null, homozygous diploid, systematic mutation set, DEP sensitive mutants are defined as those with a logarithm of fitness coefficient (logFC) < − 0.5 b PMID:35715465
- VPS52: null, homozygous diploid, DEP sensitive mutant validated from large-scale chemogenomic profiling PMID:35715465; null, homozygous diploid, systematic mutation set, DEP sensitive mutants are defined as those with a logarithm of fitness coefficient (logFC) < − 0.5 b PMID:35715465
- GIP2: null, homozygous diploid, systematic mutation set, DEP sensitive mutants are defined as those with a logarithm of fitness coefficient (logFC) < − 0.5 b PMID:35715465
- APM3 (Apm3p): null, homozygous diploid, systematic mutation set, DEP sensitive mutants are defined as those with a logarithm of fitness coefficient (logFC) < − 0.5 b PMID:35715465
- YGL041C: null, homozygous diploid, systematic mutation set, DEP sensitive mutants are defined as those with a logarithm of fitness coefficient (logFC) < − 0.5 b PMID:35715465
- TRP1: null, homozygous diploid, systematic mutation set, DEP sensitive mutants are defined as those with a logarithm of fitness coefficient (logFC) < − 0.5 b PMID:35715465

Phenotype: resistance to chemicals: decreased (diethyl phthalate)
Parent terms: is a resistance to chemicals: decreased
